peptidase complex
Xenopus laevis, Gene Ontology annotations

A protein complex which is capable of peptidase activity.

Identifier: GO:1905368
Synonyms: protease complex
Parent terms: is a catalytic complex
Child terms with annotated genes: SAGA complex (15); m-AAA complex (2); serine-type peptidase complex (10); endopeptidase complex (70)
Aspect: cellular component
Evidence codes: IEA electronic annotation

Genes annotated directly (1):
- psmb8.L (proteasome 20S subunit beta 8 L homeolog): part of, IEA

Further genes annotated to more specific terms (86):
adrm1.L, afg3l1.S, afg3l2.L, atxn7l3.L, atxn7l3.S, eny2.L, eny2.S, gpaa1.L, immp2l.L, pigk.S, pigs.L, pigt.L, pigu.L, psma1.L, psma1.S, psma2.L, psma3.L, psma3.S, psma4.L, psma4.S, psma5.L, psma5.S, psma6.L, psma6.S, psma7.L,
psma7.S, psmb1.S, psmb11.L, psmb2.L, psmb2.S, psmb3.L, psmb3.S, psmb4.L, psmb4.S, psmb5.L, psmb5.S, psmb6.L, psmb6.S, psmb7.2.L, psmb7.L, psmb7.S, psmb9.S, psmc2.L, psmc3.S, psmc5.S, psmd1.L, psmd1.S, psmd13.S, psmd14.S, psmd2.L,
psmd2.S, psmd3.L, psmd3.S, psmd4.L, psmd4.S, psmd7.L, psmd7.S, psmd8.L, psmd8.S, psme1.L, psme1.S, psme2.L, psme3.L, psme3.S, psme4.L, sec11a.L, sec11a.S, sec11c.L, sec11c.S, sem1.S, sgf29.S, spcs1.L, spcs2.L, spcs2.S, spcs3.L,
spcs3.S, supt20h.L, supt20h.S, supt3h.L, supt7l.L, supt7l.S, tada1.L, taf12.L, taf12.S, taf6.L, taf6l.S
